functional diarrhea
Rattus norvegicus, Alliance of Genome Resources disease annotations

Identifier: DOID:11371
Synonyms: functional diarrhoea
Parent terms: is a diarrhea; is a colonic disease
Evidence codes: IEP expression pattern

Associated genes (1):
- Fos (Fos proto-oncogene, AP-1 transcription factor subunit): marker, IEP PMID:31368281
